Organism: Homo sapiens
Source: miEAA, miRTarBase mature

microRNAs (40):
- hsa-let-7e-5p
- hsa-miR-106a-5p
- hsa-miR-106b-5p
- hsa-miR-124-3p
- hsa-miR-128-3p
- hsa-miR-140-3p
- hsa-miR-17-5p
- hsa-miR-18a-3p
- hsa-miR-20a-5p
- hsa-miR-20b-5p
- hsa-miR-216a-3p
- hsa-miR-3681-3p
- hsa-miR-381-5p
- hsa-miR-4434
- hsa-miR-4516
- hsa-miR-4531
- hsa-miR-4737
- hsa-miR-484
- hsa-miR-519d-3p
- hsa-miR-526b-3p
- hsa-miR-548aa
- hsa-miR-548ac
- hsa-miR-548ae-3p
- hsa-miR-548ah-3p
- hsa-miR-548aj-3p
- hsa-miR-548am-3p
- hsa-miR-548ap-3p
- hsa-miR-548aq-3p
- hsa-miR-548bb-3p
- hsa-miR-548d-3p
- hsa-miR-548h-3p
- hsa-miR-548j-3p
- hsa-miR-548t-3p
- hsa-miR-548x-3p
- hsa-miR-548z
- hsa-miR-5703
- hsa-miR-6802-3p
- hsa-miR-7-1-3p
- hsa-miR-7-2-3p
- hsa-miR-93-5p

microRNA set: CABLES1
